Organism: Homo sapiens
Source: Harmonizome dataset NURSA Protein Complexes
Set type: protein complex
Association: protein-protein complex associations by identification of protein in complex recovered using IP-MS
Measurement: protein complex by immuno-precipitation followed by mass spectrometry

Genes (70):
- ABRAXAS1 (abraxas 1, BRCA1 A complex subunit)
- ACOT7 (acyl-CoA thioesterase 7)
- AHNAK2 (AHNAK nucleoprotein 2)
- ARHGEF2 (Rho/Rac guanine nucleotide exchange factor 2)
- BRD10 (bromodomain containing 10)
- CASC3 (CASC3 exon junction complex subunit)
- CDAN1 (codanin 1)
- CFAP161 (cilia and flagella associated protein 161)
- CHODL (chondrolectin)
- CRIM1 (cysteine rich transmembrane BMP regulator 1)
- CYFIP1 (cytoplasmic FMR1 interacting protein 1)
- DES (desmin)
- DLST (dihydrolipoamide S-succinyltransferase)
- DNAJC5B (DnaJ heat shock protein family (Hsp40) member C5 beta)
- EEF1A1 (eukaryotic translation elongation factor 1 alpha 1)
- EEF1G (eukaryotic translation elongation factor 1 gamma)
- EPM2A (EPM2A glucan phosphatase, laforin)
- EPRS1 (glutamyl-prolyl-tRNA synthetase 1)
- FBXW4 (F-box and WD repeat domain containing 4)
- HEXIM1 (HEXIM P-TEFb complex subunit 1)
- HNRNPA1 (heterogeneous nuclear ribonucleoprotein A1)
- HNRNPR (heterogeneous nuclear ribonucleoprotein R)
- HSPA2 (heat shock protein family A (Hsp70) member 2)
- HSPA5 (heat shock protein family A (Hsp70) member 5)
- HSPA6 (heat shock protein family A (Hsp70) member 6)
- HSPA8 (heat shock protein family A (Hsp70) member 8)
- HSPB1 (heat shock protein family B (small) member 1)
- IARS1 (isoleucyl-tRNA synthetase 1)
- LCA5L (lebercilin LCA5 like)
- LMNA (lamin A/C)
- MAP4K4 (mitogen-activated protein kinase kinase kinase kinase 4)
- MDC1 (mediator of DNA damage checkpoint 1)
- MTREX (Mtr4 exosome RNA helicase)
- NAT10 (N-acetyltransferase 10)
- NECTIN2 (nectin cell adhesion molecule 2)
- NF2 (NF2, moesin-ezrin-radixin like (MERLIN) tumor suppressor)
- NPM1 (nucleophosmin 1)
- NUCLEOLIN (nucleolin multifunctional protein)
- NXNL1 (nucleoredoxin like 1)
- PPP1CB (protein phosphatase 1 catalytic subunit beta)
- PPP1R12C (protein phosphatase 1 regulatory subunit 12C)
- PPP1R16B (protein phosphatase 1 regulatory subunit 16B)
- RBCK1 (RANBP2-type and C3HC4-type zinc finger containing 1)
- RPL10A (ribosomal protein L10a)
- RPL8 (ribosomal protein L8)
- RPS4X (ribosomal protein S4 X-linked)
- SEMA6D (semaphorin 6D)
- SEPTIN2 (septin 2)
- SEPTIN9 (septin 9)
- SYDE1 (synapse defective Rho GTPase activating protein 1)
- TCOF1 (treacle ribosome biogenesis factor 1)
- TESK2 (testis associated actin remodelling kinase 2)
- THRAP3 (thyroid hormone receptor associated protein 3)
- TOP2A (DNA topoisomerase II alpha)
- TOP3B (DNA topoisomerase III beta)
- TPO (thyroid peroxidase)
- TPR (translocated promoter region, nuclear basket protein)
- TRIM24 (tripartite motif containing 24)
- TRIOBP (TRIO and F-actin binding protein)
- TRIP13 (thyroid hormone receptor interactor 13)
- TUBA1C (tubulin alpha 1c)
- TUBA3E (tubulin alpha 3e)
- TUBB (tubulin beta class I)
- TUBB2A (tubulin beta 2A class IIa)
- TUBB4B (tubulin beta 4B class IVb)
- TUBB6 (tubulin beta 6 class V)
- UACA (uveal autoantigen with coiled-coil domains and ankyrin repeats)
- UBQLN1 (ubiquilin 1)
- ZBTB21 (zinc finger and BTB domain containing 21)
- ZNF322P1 (zinc finger protein 322 pseudogene 1)

Gene set: BL8995 (CASC3)
